# Dissection of proximal aorta

Organism: Homo sapiens
Source: DisGeNET, all sources
Class: Disease or Syndrome

Score below 0.1, mostly text-mined (26):
CPB1, TGFBR2, RBM8A, ABO, COL3A1, CRP, CST3, ELN, FBN1, IL6, IL16, JAK2, MMP2, CCL4, CCL8, CXCL5, SPP1, TNF, VWF, CCL4L2, FBLN5, SLC17A5, BTBD8, CCL4L1, MIR26B,
C20orf181

UMLS: C0578575
